Organism: Homo sapiens
Source: miEAA, GO Annotations indirect mature

microRNAs (302):
hsa-miR-197-5p, hsa-miR-6783-3p, hsa-miR-6887-3p, hsa-miR-411-5p, hsa-miR-335-3p, hsa-miR-190a-5p, hsa-miR-30c-2-3p, hsa-miR-6072, hsa-miR-1228-3p, hsa-miR-4794, hsa-miR-125b-5p, hsa-miR-6807-5p, hsa-miR-5197-3p, hsa-miR-148b-3p, hsa-miR-660-3p, hsa-miR-766-3p, hsa-miR-5186, hsa-miR-296-3p, hsa-miR-4708-5p, hsa-miR-6870-3p, hsa-miR-4252, hsa-miR-607, hsa-miR-6770-3p, hsa-miR-510-5p, hsa-miR-9500,
hsa-miR-5693, hsa-miR-6832-3p, hsa-miR-4731-3p, hsa-miR-7113-3p, hsa-miR-1260b, hsa-miR-335-5p, hsa-miR-128-3p, hsa-miR-373-5p, hsa-miR-4789-3p, hsa-miR-500a-3p, hsa-miR-6888-5p, hsa-miR-24-3p, hsa-miR-574-5p, hsa-miR-6500-5p, hsa-miR-7110-3p, hsa-miR-6737-5p, hsa-miR-3926, hsa-miR-4767, hsa-miR-301a-3p, hsa-miR-6746-5p, hsa-miR-4485-3p, hsa-miR-339-5p, hsa-miR-5571-5p, hsa-miR-4728-5p, hsa-miR-4683,
hsa-miR-6779-5p, hsa-miR-4685-3p, hsa-miR-6502-3p, hsa-miR-6732-3p, hsa-miR-483-3p, hsa-miR-4649-3p, hsa-miR-6860, hsa-miR-590-3p, hsa-miR-1233-3p, hsa-miR-1229-5p, hsa-miR-627-3p, hsa-miR-1285-3p, hsa-miR-1199-5p, hsa-miR-4735-5p, hsa-miR-608, hsa-miR-6074, hsa-miR-1260a, hsa-miR-6840-3p, hsa-miR-6747-5p, hsa-miR-1292-3p, hsa-miR-330-3p, hsa-miR-4664-5p, hsa-miR-1343-3p, hsa-miR-7160-5p, hsa-miR-6873-3p,
hsa-miR-190b-5p, hsa-miR-152-3p, hsa-miR-939-3p, hsa-miR-3913-5p, hsa-miR-377-3p, hsa-miR-4311, hsa-miR-130b-3p, hsa-miR-6749-3p, hsa-miR-4303, hsa-miR-372-5p, hsa-miR-874-5p, hsa-miR-512-5p, hsa-miR-6812-5p, hsa-miR-6512-3p, hsa-miR-4494, hsa-miR-6513-5p, hsa-miR-5189-5p, hsa-miR-130b-5p, hsa-miR-2114-5p, hsa-miR-6817-3p, hsa-miR-192-5p, hsa-miR-4467, hsa-miR-454-3p, hsa-miR-4537, hsa-miR-19a-3p,
hsa-miR-4421, hsa-miR-6852-5p, hsa-miR-4446-5p, hsa-miR-4701-5p, hsa-miR-532-3p, hsa-miR-3606-5p, hsa-miR-6751-3p, hsa-miR-6088, hsa-miR-4775, hsa-miR-124-3p, hsa-miR-30a-5p, hsa-miR-4633-3p, hsa-miR-6729-3p, hsa-miR-204-5p, hsa-miR-16-5p, hsa-miR-10a-5p, hsa-miR-6880-5p, hsa-miR-623, hsa-miR-6799-5p, hsa-miR-4668-5p, hsa-miR-3943, hsa-miR-103a-3p, hsa-miR-6861-5p, hsa-miR-1271-3p, hsa-miR-2276-5p,
hsa-miR-6778-3p, hsa-miR-3185, hsa-miR-6507-3p, hsa-miR-4770, hsa-miR-371b-5p, hsa-miR-6833-3p, hsa-miR-485-5p, hsa-miR-6780a-5p, hsa-miR-26b-5p, hsa-miR-6089, hsa-miR-7846-3p, hsa-miR-665, hsa-miR-1248, hsa-miR-450a-1-3p, hsa-miR-130a-3p, hsa-miR-6721-5p, hsa-miR-4722-5p, hsa-miR-6893-5p, hsa-miR-148a-3p, hsa-miR-541-5p, hsa-miR-301b-3p, hsa-miR-1976, hsa-miR-4493, hsa-miR-216a-3p, hsa-miR-4433a-3p,
hsa-miR-98-5p, hsa-miR-6874-5p, hsa-miR-603, hsa-miR-6747-3p, hsa-miR-6818-3p, hsa-miR-6884-5p, hsa-miR-6867-3p, hsa-miR-6895-3p, hsa-miR-664a-3p, hsa-miR-6791-3p, hsa-miR-6758-3p, hsa-miR-342-5p, hsa-miR-3664-3p, hsa-miR-4519, hsa-miR-4723-3p, hsa-miR-488-3p, hsa-miR-3940-5p, hsa-miR-6727-3p, hsa-miR-3689a-3p, hsa-miR-340-3p, hsa-miR-5699-3p, hsa-miR-4768-3p, hsa-miR-3941, hsa-miR-3183, hsa-miR-30b-3p,
hsa-miR-3929, hsa-miR-4469, hsa-miR-6769b-3p, hsa-miR-4295, hsa-miR-17-3p, hsa-miR-4730, hsa-miR-149-3p, hsa-miR-452-3p, hsa-miR-4793-3p, hsa-miR-6788-5p, hsa-miR-548c-3p, hsa-miR-6765-3p, hsa-miR-371a-5p, hsa-miR-136-5p, hsa-miR-4635, hsa-miR-455-3p, hsa-miR-6829-3p, hsa-miR-500a-5p, hsa-miR-362-3p, hsa-miR-6808-5p, hsa-miR-7703, hsa-miR-550a-3-5p, hsa-miR-5006-3p, hsa-miR-944, hsa-miR-6883-5p,
hsa-miR-1237-3p, hsa-miR-8055, hsa-miR-605-3p, hsa-miR-661, hsa-miR-508-5p, hsa-miR-3122, hsa-miR-873-5p, hsa-miR-3126-3p, hsa-miR-3689b-3p, hsa-miR-4667-3p, hsa-miR-4478, hsa-miR-6516-5p, hsa-miR-143-3p, hsa-miR-616-5p, hsa-miR-27b-5p, hsa-miR-361-3p, hsa-miR-107, hsa-miR-3663-5p, hsa-miR-548o-3p, hsa-miR-642a-5p, hsa-miR-7106-5p, hsa-miR-3132, hsa-miR-1323, hsa-miR-4327, hsa-miR-329-3p,
hsa-miR-6849-3p, hsa-miR-4801, hsa-miR-6131, hsa-miR-3162-3p, hsa-miR-365b-3p, hsa-miR-6855-3p, hsa-miR-550a-5p, hsa-miR-593-3p, hsa-miR-6720-5p, hsa-miR-19b-3p, hsa-miR-4507, hsa-miR-1247-3p, hsa-miR-1827, hsa-miR-8485, hsa-miR-3666, hsa-miR-6819-5p, hsa-miR-6868-3p, hsa-miR-6742-3p, hsa-miR-3149, hsa-miR-4651, hsa-miR-365a-3p, hsa-miR-4287, hsa-miR-3187-5p, hsa-miR-4722-3p, hsa-miR-940,
hsa-miR-664a-5p, hsa-miR-7977, hsa-miR-3681-3p, hsa-miR-3190-5p, hsa-miR-1225-3p, hsa-miR-3714, hsa-miR-6891-3p, hsa-miR-6890-5p, hsa-miR-211-5p, hsa-miR-30c-1-3p, hsa-miR-6134, hsa-miR-4786-5p, hsa-miR-5692a, hsa-miR-4747-5p, hsa-miR-6785-5p, hsa-miR-6851-5p, hsa-miR-4768-5p, hsa-miR-5196-5p, hsa-miR-215-5p, hsa-miR-1228-5p, hsa-miR-8080, hsa-miR-4480, hsa-miR-4755-5p, hsa-miR-1224-3p, hsa-miR-8070,
hsa-miR-1264, hsa-miR-320a-3p, hsa-miR-4684-5p, hsa-miR-3116, hsa-miR-3613-3p, hsa-miR-1273h-5p, hsa-miR-8063, hsa-miR-5088-3p, hsa-miR-1281, hsa-miR-10b-5p, hsa-miR-383-3p, hsa-miR-4753-3p, hsa-miR-1470, hsa-miR-4499, hsa-miR-887-5p, hsa-miR-6827-3p, hsa-miR-4513, hsa-miR-3689d, hsa-miR-548s, hsa-miR-4749-3p, hsa-miR-6499-3p, hsa-miR-6892-3p, hsa-miR-612, hsa-miR-6073, hsa-miR-3689c,
hsa-miR-6771-5p, hsa-miR-769-5p

microRNA set: G protein-coupled peptide receptor activity (GO:0008528)
